Organism: Caenorhabditis elegans
Source: Alliance of Genome Resources disease annotations
Evidence codes: IEA electronic annotation

Associated genes (28):
- air-2 (Aurora/IPL1-related protein kinase 2): marker via orthology, IEA based on AURKA (Hsa)
- aspm-1 (Calponin-homology (CH) domain-containing protein): marker via orthology, IEA based on ASPM (Hsa)
- cas-1 (Adenylyl cyclase-associated protein;C-CAP/cofactor C-like domain-containing protein): implicated via orthology, IEA based on SRV2 (Sce)
- cas-2 (C-CAP/cofactor C-like domain-containing protein): implicated via orthology, IEA based on SRV2 (Sce)
- cyb-1 (G2/mitotic-specific cyclin-B1): marker via orthology, IEA based on CCNB1 (Hsa)
- cyb-2.1 (G2/mitotic-specific cyclin-B): marker via orthology, IEA based on CCNB1 (Hsa)
- cyb-2.2 (Cyclin N-terminal domain-containing protein): marker via orthology, IEA based on CCNB1 (Hsa)
- ercc-1 (ERCC1-like central domain-containing protein): implicated via orthology, IEA based on ERCC1 (Hsa)
- fubl-1 (K Homology domain-containing protein): marker via orthology, IEA based on FUBP1 (Hsa)
- fubl-2 (K Homology domain-containing protein): marker via orthology, IEA based on FUBP1 (Hsa)
- fubl-3 (K Homology domain-containing protein): marker via orthology, IEA based on FUBP1 (Hsa)
- fubl-4 (K Homology domain-containing protein): marker via orthology, IEA based on FUBP1 (Hsa)
- gst-10 (Glutathione S-transferase P 10;glutathione transferase): implicated via orthology, IEA based on GSTM1 (Hsa)
- gst-23 (Glutathione S-transferase): implicated via orthology, IEA based on GSTM1 (Hsa)
- ndk-1 (Nucleoside diphosphate kinase): implicated via orthology, IEA based on NME1 (Hsa)
- ost-1 (Kazal-like domain-containing protein;SPARC): marker via orthology, IEA based on SPARC (Hsa)
- plk-1 (Serine/threonine-protein kinase plk-1): marker via orthology, IEA based on PLK1 (Hsa)
- plk-2 (Serine/threonine-protein kinase plk-2): marker via orthology, IEA based on PLK1 (Hsa)
- plk-3 (Serine/threonine-protein kinase plk-3): marker via orthology, IEA based on PLK1 (Hsa)
- R02F2.1 (Cyclin-like domain-containing protein): marker via orthology, IEA based on CCNG1 (Hsa)
- rad-51 (DNA repair protein RAD51 homolog): implicated via orthology, IEA based on RAD51 (Hsa)
- rig-5 (Ig-like domain-containing protein): marker via orthology, IEA based on NTM (Hsa)
- rnt-1 (Runt-related transcription factor rnt-1): marker via orthology, IEA based on RUNX3 (Hsa)
- rsp-6 (putative splicing factor, arginine/serine-rich 6): marker via orthology, IEA based on SRSF3 (Hsa)
- swsn-9 (Bromo domain-containing protein): marker via orthology, IEA based on BRD7 (Hsa)
- unc-104 (Kinesin-like protein unc-104): implicated via orthology, IEA based on KIF1B (Hsa)
- xpd-1 (General transcription and DNA repair factor IIH helicase subunit XPD): implicated via orthology, IEA based on ERCC2 (Hsa)
- Y57G11A.5 (RRM domain-containing protein): marker via orthology, IEA based on SRSF3 (Hsa)

Further genes annotated to more specific terms (36):
akt-1 akt-2 cav-1 cav-2 ced-3 ceh-33 ceh-34 cri-2 cyd-1 cye-1 cyp-44A1 daf-18 dbl-1 F30F8.9 hda-2 kin-32 lad-2 let-526 let-60 lip-1 mek-2 mkk-4 ncam-1 pak-1 par-4
picd-1 pkc-2 pkc-3 rho-1 sek-1 sek-6 sma-2 svh-5 tig-2 zmp-5 zmp-6

Disease: ovary epithelial cancer
An ovarian cancer that is derives from ovarian surface epithelium.
Identifier: DOID:2152
Synonyms: epithelial tumor of ovary; malignant epithelial tumor of ovary; ovarian epithelial cancer; ovarian surface epithelial-stromal tumor
Parent terms: is a ovarian cancer; is a carcinoma; is a Glandular and Epithelial Neoplasms
Child terms with annotated genes: malignant ovarian surface epithelial-stromal neoplasm (38)
